GO term: negative regulation of interleukin-1-mediated signaling pathway
Species: Mus musculus
Database: Gene Ontology annotations
Description: Any process that stops, prevents or reduces the frequency, rate or extent of interleukin-1-mediated signaling pathway.
Identifier: GO:2000660
Synonyms: negative regulation of IL-1-mediated signaling pathway; negative regulation of interleukin-1-mediated signalling pathway
Parent terms: is a negative regulation of cytokine-mediated signaling pathway; is a regulation of interleukin-1-mediated signaling pathway
Regulates: negatively regulates interleukin-1-mediated signaling pathway
Aspect: biological process
Evidence codes: IBA biological aspect of ancestor; IDA direct assay; IEA electronic annotation; IMP mutant phenotype; IPI physical interaction; ISO sequence orthology

Genes annotated directly (6):
- Il1r2 (interleukin 1 receptor, type II): acts upstream of or within, IPI with PR:000045525 PMID:23395675
- Il1rn (interleukin 1 receptor antagonist): involved in, IBA; IEA; ISO
- Il6 (interleukin 6): involved in, IMP (part of negative regulation of bone resorption) PMID:11159963
- Otud4 (OTU domain containing 4): involved in, IDA PMID:29395066; IBA; IEA; ISO
- Sigirr (single immunoglobulin and toll-interleukin 1 receptor (TIR) domain): involved in, IMP PMID:12925853
- Tax1bp1 (Tax1 (human T cell leukemia virus type I) binding protein 1): involved in, IDA (part of negative regulation of canonical NF-kappaB signal transduction) PMID:18239685; IEA; ISO
